Meloxicam Action Pathway
Mus musculus, SMPDB, Enrichment Map gene sets

Identifier: SMP0000106
Note: members projected from human orthologs

Genes (28):
- Akr1c18 (aldo-keto reductase family 1, member C18)
- Alox12 (arachidonate 12-lipoxygenase)
- Alox12b (arachidonate 12-lipoxygenase, 12R type)
- Alox15 (arachidonate 15-lipoxygenase)
- Alox5 (arachidonate 5-lipoxygenase)
- Alox8 (arachidonate 8-lipoxygenase)
- Cbr1 (carbonyl reductase 1)
- Cyp2b10 (cytochrome P450, family 2, subfamily b, polypeptide 10)
- Cyp2c65 (cytochrome P450, family 2, subfamily c, polypeptide 65)
- Cyp2e1 (cytochrome P450, family 2, subfamily e, polypeptide 1)
- Cyp2j6 (cytochrome P450, family 2, subfamily j, polypeptide 6)
- Cyp2u1 (cytochrome P450, family 2, subfamily u, polypeptide 1)
- Cyp4a32 (cytochrome P450, family 4, subfamily a, polypeptide 32)
- Cyp4f15 (cytochrome P450, family 4, subfamily f, polypeptide 15)
- Cyp4f17 (cytochrome P450, family 4, subfamily f, polypeptide 17)
- Cyp4f18 (cytochrome P450, family 4, subfamily f, polypeptide 18)
- Ephx2 (epoxide hydrolase 2, cytoplasmic)
- Ggt1 (gamma-glutamyltransferase 1)
- Gpx1 (glutathione peroxidase 1)
- Lta4h (leukotriene A4 hydrolase)
- Ltc4s (leukotriene C4 synthase)
- Prxl2b (peroxiredoxin like 2B)
- Ptgds (prostaglandin D2 synthase (brain))
- Ptges (prostaglandin E synthase)
- Ptgis (prostaglandin I2 (prostacyclin) synthase)
- Ptgs1 (prostaglandin-endoperoxide synthase 1)
- Ptgs2 (prostaglandin-endoperoxide synthase 2)
- Tbxas1 (thromboxane A synthase 1, platelet)
